# retinoid binding (GO:0005501)

Organism: Mus musculus
Source: miEAA, GO Annotations indirect mature

microRNAs (7):
- mmu-miR-9-5p
- mmu-let-7b-5p
- mmu-miR-374b-5p
- mmu-miR-466b-3p
- mmu-miR-466p-3p
- mmu-miR-369-3p
- mmu-miR-466c-3p
